alcoholrelated
Homo sapiens, Harmonizome dataset GeneRIF Biological Term Annotations

Set type: biological term
Association: gene-biological term associations from literature-supported statements describing functions of genes
Measurement: association by literature curation

Genes (16):
- CDKN3 (cyclin dependent kinase inhibitor 3)
- SERPINA1 (serpin family A member 1)
- ANPEP (alanyl aminopeptidase, membrane)
- CP (ceruloplasmin)
- ADH1C (alcohol dehydrogenase 1C (class I), gamma polypeptide)
- MAOA (monoamine oxidase A)
- CFTR (CF transmembrane conductance regulator)
- SLC6A4 (solute carrier family 6 member 4)
- HTR1B (5-hydroxytryptamine receptor 1B)
- OPRM1 (opioid receptor mu 1)
- ADH1B (alcohol dehydrogenase 1B (class I), beta polypeptide)
- TPH2 (tryptophan hydroxylase 2)
- ALDH2 (aldehyde dehydrogenase 2 family member)
- DKK2 (dickkopf Wnt signaling pathway inhibitor 2)
- OGG1 (8-oxoguanine DNA glycosylase)
- CHRNB2 (cholinergic receptor nicotinic beta 2 subunit)
